# SB 649915

Organism: Homo sapiens
Source: Probes & Drugs

Targets (10):
- ADRB1 (adrenoceptor beta 1): biochemical pActivity 5.6
- DRD2 (dopamine receptor D2): cellular pActivity 5.9
- DRD3 (dopamine receptor D3): cellular pActivity 6.2
- HTR1A (5-hydroxytryptamine receptor 1A): antagonist; biochemical pActivity 8.6; cellular pActivity 9.05
- HTR1B (5-hydroxytryptamine receptor 1B): antagonist; biochemical pActivity 8.0; cellular pActivity 8.0
- HTR1D (5-hydroxytryptamine receptor 1D): antagonist; biochemical pActivity 8.8; cellular pActivity 8.8
- HTR2A (5-hydroxytryptamine receptor 2A): cellular pActivity 5.5
- HTR2B (5-hydroxytryptamine receptor 2B): cellular pActivity 5.8
- HTR7 (5-hydroxytryptamine receptor 7): cellular pActivity 6.7
- SLC6A4 (solute carrier family 6 member 4): biochemical pActivity 8.2
